Organism: Rattus norvegicus
Source: Gene Ontology annotations
Aspect: biological process
Evidence codes: IEA electronic annotation; ISO sequence orthology

Genes annotated directly (1):
- Ccr6 (C-C motif chemokine receptor 6): involved in, IEA; ISO

GO term: DN3 thymocyte differentiation
The process in which a relatively unspecialized cell acquires the specialized features of a DN3 thymocyte. A DN3 thymocyte is a CD4-,CD8- thymocyte that is also CD44+,CD25+.
Identifier: GO:1904156
Parent terms: is a T cell differentiation in thymus
